DSG1 (Homo sapiens): relations recorded in MSigDB transcription factor motif sets

DSG1 has its expression controlled by JUN; LEF1; LHX3; MECOM; MEF2A; NF1; NKX2-1; NR3C1; PAX4; PDX1; POU3F2; STAT5A; VSX1; ZIC1.